Organism: Homo sapiens
Source: Harmonizome dataset InterPro Predicted Protein Domain Annotations
Set type: protein domain
Association: protein-protein domain associations by sequence similarity to domain signatures
Measurement: association by computational motif search

Genes (43):
EOMES, MGA, MYRF, NFAT5, NFATC1, NFATC2, NFATC3, NFATC4, NFKB1, NFKB2, RBPJ, RBPJL, REL, RELA, RELB, RUNX1, RUNX2, RUNX3, STAT1, STAT2, STAT3, STAT4, STAT5A, STAT5B, STAT6,
TBR1, TBX1, TBX10, TBX15, TBX18, TBX19, TBX2, TBX20, TBX21, TBX22, TBX3, TBX4, TBX5, TBX6, TBXT, TP53, TP63, TP73

Gene list: p53-like transcription factor, DNA-binding
Link: https://www.ebi.ac.uk/interpro/entry/IPR008967
